# progressive muscular atrophy

Organism: Rattus norvegicus
Source: Rat Genome Database disease ontology annotations
Evidence codes: ISO sequence orthology

Genes annotated directly (2):
- Mtm1 (myotubularin 1): ISO from ClinVar PMID:10063835
- Sec24a (SEC24 homolog A, COPII component): ISO from ClinVar PMID:25741868

Identifier: DOID:318
Synonyms: Duchenne-Aran muscular atrophy; progressive muscular atrophies; progressive spinal muscular atrophy; pure progressive muscular atrophy
Parent terms: is a spinal muscular atrophy; is a motor neuron disease
